Organism: Candida tropicalis MYA-3404
Source: Gene Ontology annotations
Aspect: molecular function
Evidence codes: IEA electronic annotation

Genes annotated directly (1):
- REP1 (Rep1p): enables, IEA

GO term: galactose binding
Binding to aldohexose galactose (galacto-hexose), a common constituent of many oligo- and polysaccharides.
Identifier: GO:0005534
Parent terms: is a monosaccharide binding
